PMC3564263-msb201265-s16.xlsx-S13 Sall4Down Combined2 rmEmpty-STK16 STK16
Homo sapiens, Enrichr library Rummagene kinases

Study: PMC3564263
Set type: gene sets mined from supplementary tables of open-access papers
Resource: https://rummagene.com/

Genes (66):
- ARVCF (ARVCF delta catenin family member)
- CCN2 (cellular communication network factor 2)
- CORO1C (coronin 1C)
- CXADR (CXADR cell adhesion molecule)
- CYP20A1 (cytochrome P450 family 20 subfamily A member 1)
- DAB2 (DAB adaptor protein 2)
- DNMT3B (DNA methyltransferase 3 beta)
- EEF1B2 (eukaryotic translation elongation factor 1 beta 2)
- EHD1 (EH domain containing 1)
- EXTL3 (exostosin like glycosyltransferase 3)
- FBXL20 (F-box and leucine rich repeat protein 20)
- FUBP3 (far upstream element binding protein 3)
- GJA1 (gap junction protein alpha 1)
- GOLPH3L (golgi phosphoprotein 3 like)
- HAPLN4 (hyaluronan and proteoglycan link protein 4)
- HDGFL2 (HDGF like 2)
- HK2 (hexokinase 2)
- IDS (iduronate 2-sulfatase)
- INSIG2 (insulin induced gene 2)
- JADE1 (jade family PHD finger 1)
- JAKMIP1 (janus kinase and microtubule interacting protein 1)
- JARID2 (jumonji and AT-rich interaction domain containing 2)
- KDELR2 (KDEL endoplasmic reticulum protein retention receptor 2)
- LATS2 (large tumor suppressor kinase 2)
- LDB1 (LIM domain binding 1)
- MCM10 (minichromosome maintenance 10 replication initiation factor)
- MRTFA (myocardin related transcription factor A)
- MSH2 (mutS homolog 2)
- MTF2 (metal response element binding transcription factor 2)
- NDUFA3 (NADH:ubiquinone oxidoreductase subunit A3)
- OVOL1 (ovo like transcriptional repressor 1)
- PARP1 (poly(ADP-ribose) polymerase 1)
- PDGFA (platelet derived growth factor subunit A)
- PEF1 (penta-EF-hand domain containing 1)
- PLAC9 (placenta associated 9)
- POLD3 (DNA polymerase delta 3, accessory subunit)
- PORCN (porcupine O-acyltransferase)
- POU5F1 (POU class 5 homeobox 1)
- POU5F1B (POU class 5 homeobox 1B)
- PPIB (peptidylprolyl isomerase B)
- PTPN13 (protein tyrosine phosphatase non-receptor type 13)
- R3HDM2 (R3H domain containing 2)
- RACGAP1 (Rac GTPase activating protein 1)
- RAN (RAN, member RAS oncogene family)
- RBM14 (RNA binding motif protein 14)
- RBM14-RBM4 (RBM14-RBM4 readthrough)
- RCC2 (regulator of chromosome condensation 2)
- RREB1 (ras responsive element binding protein 1)
- RSF1 (remodeling and spacing factor 1)
- SATB1 (SATB homeobox 1)
- SDHC (succinate dehydrogenase complex subunit C)
- SFRP1 (secreted frizzled related protein 1)
- SLC25A36 (solute carrier family 25 member 36)
- SLC44A1 (solute carrier family 44 member 1)
- SLC6A6 (solute carrier family 6 member 6)
- SNX30 (sorting nexin family member 30)
- TAF1C (TATA-box binding protein associated factor, RNA polymerase I subunit C)
- TEAD4 (TEA domain transcription factor 4)
- TLCD4 (TLC domain containing 4)
- TLN1 (talin 1)
- TOP1 (DNA topoisomerase I)
- TPD52 (tumor protein D52)
- TRIM8 (tripartite motif containing 8)
- VDAC1 (voltage dependent anion channel 1)
- WIPI2 (WD repeat domain, phosphoinositide interacting 2)
- ZNF106 (zinc finger protein 106)
